MOLINDONE
Homo sapiens, Probes & Drugs

Targets (23):
- ADRA1A (adrenoceptor alpha 1A): biochemical pActivity 4.83; cellular pActivity 4.82
- ADRA2A (adrenoceptor alpha 2A): biochemical pActivity 5.02; cellular pActivity 5.7
- ADRA2B (adrenoceptor alpha 2B): biochemical pActivity 7.03
- ADRA2C (adrenoceptor alpha 2C): biochemical pActivity 5.68
- BLM (BLM RecQ like helicase): biochemical pActivity 4.7
- CHRM1 (cholinergic receptor muscarinic 1): other; biochemical pActivity 4.55
- CYP1A2 (cytochrome P450 family 1 subfamily A member 2): biochemical pActivity 4.8
- CYP2C19 (cytochrome P450 family 2 subfamily C member 19): biochemical pActivity 5.0
- CYP3A4 (cytochrome P450 family 3 subfamily A member 4): biochemical pActivity 5.0
- DRD1 (dopamine receptor D1): biochemical pActivity 4.96; cellular pActivity 6.11
- DRD2 (dopamine receptor D2): antagonist; biochemical pActivity 6.68; drug target
- DRD3 (dopamine receptor D3): biochemical pActivity 6.52
- DRD4 (dopamine receptor D4): biochemical pActivity 5.62
- FFP: biochemical pActivity 4.4
- HRH1 (histamine receptor H1): antagonist; biochemical pActivity 5.7
- HTR1A (5-hydroxytryptamine receptor 1A): antagonist; biochemical pActivity 5.42
- HTR2A (5-hydroxytryptamine receptor 2A): antagonist; biochemical pActivity 6.5; cellular pActivity 4.64
- HTR2B (5-hydroxytryptamine receptor 2B): biochemical pActivity 6.92; cellular pActivity 6.13
- HTR2C (5-hydroxytryptamine receptor 2C): biochemical pActivity 5.3
- HTR6 (5-hydroxytryptamine receptor 6): biochemical pActivity 6.0
- HTR7 (5-hydroxytryptamine receptor 7): biochemical pActivity 6.58
- LMNA (lamin A/C): biochemical pActivity 5.55
- OPRD1 (opioid receptor delta 1): biochemical pActivity 4.72
